# GO0030325 adrenal gland development

Organism: Rattus norvegicus
Source: miEAA, miRWalk GO mature

microRNAs (2):
rno-miR-124-3p rno-miR-18a-5p
